Organism: Homo sapiens
Source: ChEA3 tissue library, liver
Content: genes co-expressed with the factor in samples of this tissue

Co-expressed genes (300):
GADD45B, CXCL2, PSG2, KCNJ3, C2CD4B, BHLHE40, IFT43, CEBPD, NFIL3, ETS2, NCALD, TCIM, IL1RN, BCL3, CSRNP1, ZC2HC1C, RND1, GADD45G, SINHCAFP3, PXDC1, SOCS2, VMP1, BTBD9, LPAR4, C12orf57,
TMEM238, TTC36, PRRG3, SOCS3, NOP58, MAFF, DNAJC17, CD14, KLF10, PNRC1, TRIB1, DHODH, DCUN1D3, MCEE, EVA1A, PCK1, RP11-701H24.9, GDPGP1, LEAP2, ZPR1, CFHR2, RPS2P45, RP11-38O23.4, CDC37L1, CREM,
DNAJC12, ID2, ZNF688, FAM110D, ADRB1, MPC1, ALG14, SMIM19, PCNX2, MT1JP, MTHFS, TRO, DDTL, CACNA1A, RANBP1, NEUROD1, EPM2A, JUND, MAB21L1, SYCP3, RP11-43P5.1, RP11-112L18.1, HEY2, U2AF1L4, GCSH,
LSM6, PPM1N, GBP1P1, RCAN1, CCL2, USF1, RBP4, MTHFD2P1, ABCB5, WNT3, OR7E55P, FBXO21, TGIF1, OR7E148P, GPR85, UST, RPL34P18, RP11-93O17.2, KLHL30, FMC1, FAM20A, RNASEH2B, ANKRD37, HMGN1P14, PHB2,
MYOG, RPA3, MRPL32, BCDIN3D, BLNK, ZNG1E, AC004386.4, LLNLF-187D8.1, LNP1, GRIA4, WDR74, ARL4D, COLEC11, DBP, CELF5, CDKL1, SYT14, EFR3B, NDUFB6, LECT2, EYA1, SAPCD2P3, PRR18, RP11-358L22.2, RBM14-RBM4,
CBLIF, LYSMD2, MGST2, AGTR1, DNAJB12, RPGRIP1, C4orf51, CSF2RA, RIPK4, BLTP3A, ADK, PDZRN4, PCDHB1, COX17, APCS, C11orf71, CD3G, GCM1, IER5L, SLC30A7, ZRSR2, CCNL1, PIGP, ADCY9, CYB5A,
TRIM72, CYB5D2, MTERF2, EGR2, FGF23, SNHG32, LRG1, ANGPTL6, HGFAC, DNAJB5P1, PARD6B, G0S2, MGMT, ETFRF1, RP11-540D14.8, CSKMT, GPR4, LSM5, A1BG, ZNF66, CPA2, RIDA, THPO, NIT2, FABP2,
UBTFL9, ASPDH, FNDC4, PLIN5, NOP56, RP5-994D16.11, VAMP2, MRPL37P1, C19orf44, SIAH1, LRRC37A, RPS3AP46, MIMS1, CCL14, RAD54L2, MICU3, RP11-98L5.5, SEPTIN4, KDSR, APOA1, BDH2, AC068533.7, RPL7AP64, TTC39C, SHFL,
TPST1, NR4A1, RP11-154D6.2, ATP4B, SLITRK4, C9orf78, CXXC5, KB-1592A4.16, H4C2, NMD3, RPS6KA6, ZNHIT1, IFT57, SPP2, MASP2, DUSP10, NNMT, NEUROD2, IL4R, DEPDC7, NRBF2, FAM110B, LMO3, APOC1P1, ATF3,
CIMAP1B, RETREG1, SLC25A47, MT2A, ORM2, SDC4, IGFBP1, OR5P2, COX7C, KLF11, CTD-2062F14.2, RP11-221H10.2, GPATCH2, LRRC69, TMEM107, PPIL6, RP11-820K3.2, PDCD7, HINT3, VKORC1, TRMT11, C9orf72, CLEC3B, RP5-928E24.4, GNL3,
MSX1, VMO1, COL11A2P1, ASGR1, RBKS, KB-1183D5.16, POMP, CCDC152, PELI1, SELENOK, FOXO1, PLPP3, OR8D4, AC091493.1, DTX1, TMBIM4, RP11-509P12.1, GADD45A, MRPL57P7, RASL10A, ZC3H12A, DCLRE1C, RPL23A, FDX1, FGF8,
ELAVL3, RP11-262M14.2, TAF1D, SCRG1, NDUFA2, UBAP2, FBP1, MAP1LC3A, YPEL2, HS3ST3B1, SPSB3, GTF2IRD2B, CTD-2006C1.13, FST, RPL3, STAG2, KXD1, APOLD1, IDNK, PMS2P2, MRPL9P1, HAMP, RP11-635O16.1, SLC25A18, SCAND3

Transcription factor: HES1 (hes family bHLH transcription factor 1)
